Organism: Homo sapiens
Source: Gene Ontology annotations
Aspect: biological process
Evidence codes: IDA direct assay; ISS sequence or structural similarity

Genes annotated directly (4):
- CTSS (cathepsin S): involved in, IDA PMID:22864553
- EDN1 (endothelin 1): involved in, IDA PMID:30990108
- STAC (SH3 and cysteine rich domain): involved in, ISS
- EDNRA (endothelin receptor type A): involved in, IDA PMID:30990108

Further genes annotated to more specific terms (17):
- ASPH (aspartate beta-hydroxylase)
- ATPSCKMT (ATP synthase c subunit lysine N-methyltransferase)
- CACNB3 (calcium voltage-gated channel auxiliary subunit beta 3)
- CASQ1 (calsequestrin 1)
- CRACR2A (calcium release activated channel regulator 2A)
- FGF13 (fibroblast growth factor 13)
- LRRC26 (leucine rich repeat containing 26)
- LRRC38 (leucine rich repeat containing 38)
- LRRC52 (leucine rich repeat containing 52)
- LRRC55 (leucine rich repeat containing 55)
- NIPSNAP2 (nipsnap homolog 2)
- SCN1B (sodium voltage-gated channel beta subunit 1)
- STAC2 (SH3 and cysteine rich domain 2)
- STAC3 (SH3 and cysteine rich domain 3)
- STIM1 (stromal interaction molecule 1)
- STIM2 (stromal interaction molecule 2)
- STIMATE (STIM activating enhancer)

GO term: positive regulation of cation channel activity
Any process that activates or increases the frequency, rate or extent of cation channel activity.
Identifier: GO:2001259
Synonyms: positive regulation of cation diffusion facilitator activity; positive regulation of nonselective cation channel activity
Parent terms: is a positive regulation of ion transmembrane transporter activity; is a positive regulation of cation transmembrane transport
Child terms with annotated genes: positive regulation of store-operated calcium channel activity (6); positive regulation of voltage-gated calcium channel activity (5); positive regulation of voltage-gated potassium channel activity (4); positive regulation of voltage-gated sodium channel activity (2); positive regulation of proton-transporting ATP synthase activity, rotational mechanism (1)
